Relations of Homo sapiens RABGAP1 in curated interaction databases, through Pathway Commons

RABGAP1 interacts with AATK (IntAct/BioGRID) [PMID 35384245]; ACE2 (BioGRID) [PMID 34709727]; ACTA1 (BioGRID) [PMID 35831314]; ACTG1 (BioGRID) [PMID 35831314]; AGRN (BioGRID) [PMID 29872149]; APEH (BioGRID) [PMID 35831314]; ARF6 (IntAct) [PMID 17353931]; ATG16L1 (BioGRID) [PMID 37689310]; BCAS2 (BioGRID) [PMID 33961781]; BRD4 (BioGRID) [PMID 32416067]; C19orf38 (BioGRID) [PMID 33961781]; CALCOCO2 (BioGRID) [PMID 29146913]; CARM1 (HPRD) [PMID 17124247]; CCDC68 (IntAct/BioGRID) [PMID 26186194, 28514442, 33961781]; CD79B (IntAct/BioGRID) [PMID 28514442, 33961781]; CEBPG (BioGRID) [PMID 35831314]; CFTR (IntAct) [PMID 36012204]; COPE (BioGRID) [PMID 22863883]; COPG1 (BioGRID) [PMID 22863883]; CORO1A (IntAct/BioGRID) [PMID 26186194, 28514442, 33961781]; DDIT3 (BioGRID) [PMID 33961781]; DISC1 (IntAct/BioGRID) [PMID 17043677, 31413325]; DLK2 (IntAct/BioGRID) [PMID 28514442, 33961781]; ECSCR (BioGRID) [PMID 33961781]; ELAVL1 (BioGRID) [PMID 19322201].
RABGAP1 interacts with FHIP1A (IntAct) [PMID 34882091]; FIS1 (BioGRID) [PMID 33961781]; GABARAP (IntAct) [PMID 20562859]; GABARAPL1 (IntAct/BioGRID) [PMID 20562859, 22354992]; GABARAPL2 (IntAct) [PMID 20562859]; GGA1 (IntAct/BioGRID) [PMID 28514442, 33961781]; GJA1 (BioGRID) [PMID 34079125]; GYPA (BioGRID) [PMID 33961781]; HAX1 (BioGRID) [PMID 32877691]; HDAC1 (BioGRID) [PMID 34709266]; HMGB3 (BioGRID) [PMID 35831314]; HNRNPF (BioGRID) [PMID 35831314]; HNRNPL (BioGRID) [PMID 28611215]; HOXA4 (BioGRID) [PMID 33961781]; HOXC4 (IntAct/BioGRID) [PMID 26186194, 28514442, 33961781]; HSP90AA1 (BioGRID) [PMID 35831314]; HSP90B1 (BioGRID) [PMID 35831314]; HSPA1A (BioGRID) [PMID 32687490]; HSPA1B (BioGRID) [PMID 32687490]; HSPA7 (BioGRID) [PMID 32687490]; HSPH1 (BioGRID) [PMID 35831314]; IFITM3 (BioGRID) [PMID 34709727]; IMMP2L (IntAct/BioGRID) [PMID 31617661]; ITGB1 (IntAct) [PMID 12606711]; ITGB3 (IntAct) [PMID 12606711].
RABGAP1 interacts with ITGB7 (IntAct) [PMID 12606711]; KDM1A (BioGRID) [PMID 34709266]; KIF2A (BioGRID) [PMID 35831314]; KIF5B (BioGRID) [PMID 22863883]; KIR2DS2 (IntAct/BioGRID) [PMID 26186194, 28514442, 33961781]; KLC1 (BioGRID) [PMID 35831314]; KLC2 (BioGRID) [PMID 35831314]; KRT37 (BioGRID) [PMID 33961781]; KXD1 (BioGRID) [PMID 33961781]; LAMTOR1 (BioGRID) [PMID 34079125]; LARP1 (BioGRID) [PMID 35831314]; LIMS1 (IntAct/BioGRID) [PMID 26186194, 28514442, 33961781]; LSM4 (BioGRID) [PMID 29395067, 33961781]; MANSC1 (IntAct/BioGRID) [PMID 28514442]; MAP1LC3A (BioGRID) [PMID 22354992]; MAP1LC3B (IntAct) [PMID 20562859]; MAP1LC3C (IntAct) [PMID 20562859]; MAPT (IntAct) [PMID 35063084]; NTRK1 (BioGRID) [PMID 25921289]; NUF2 (BioGRID) [PMID 33961781]; ORC2 (BioGRID) [PMID 26344197]; OSBP (BioGRID) [PMID 35831314]; PACC1 (IntAct/BioGRID) [PMID 28514442, 33961781]; PBK (BioGRID) [PMID 35831314]; PFN1 (BioGRID) [PMID 34079125].
RABGAP1 interacts with PHF21A (BioGRID) [PMID 34709266]; PLAAT2 (BioGRID) [PMID 33961781]; PLEKHA4 (BioGRID) [PMID 31091453]; POLR2C (BioGRID) [PMID 34079125]; PPP1CA (BioGRID) [PMID 35831314]; PPP1R13B (BioGRID) [PMID 33961781]; PRKN (BioGRID) [PMID 35256949]; PSMA1 (BioGRID) [PMID 35831314]; PSMA5 (BioGRID) [PMID 35831314]; RAB11A (IntAct/BioGRID) [PMID 29568061, 34079125, 37232246]; RAB25 (BioGRID) [PMID 37232246]; RAB35 (BioGRID) [PMID 34079125]; RAB4A (BioGRID) [PMID 21988832, 34079125, 37232246]; RAB6A (BioGRID/HPRD) [PMID 11071909]; RAB6B (HPRD) [PMID 10893188]; RAB7A (BioGRID) [PMID 34432599]; RAB9A (BioGRID) [PMID 34079125]; RABGAP1L (IntAct/BioGRID) [PMID 20562859, 35271311]; RAD50 (BioGRID) [PMID 35831314]; RBMX (BioGRID) [PMID 35831314]; RCOR1 (BioGRID) [PMID 34709266]; RPS14 (BioGRID) [PMID 35831314]; SEC61B (BioGRID) [PMID 35271311]; SENP1 (BioGRID) [PMID 16608850]; SENP5 (BioGRID) [PMID 16608850].
RABGAP1 interacts with SLK (BioGRID) [PMID 35831314]; STAT3 (IntAct/BioGRID) [PMID 25814554]; STX6 (BioGRID) [PMID 34079125]; STX7 (BioGRID) [PMID 34079125]; TACSTD2 (BioGRID) [PMID 33961781]; TAF6 (BioGRID) [PMID 35831314]; TEX35 (IntAct/BioGRID) [PMID 26186194, 28514442, 33961781]; TGOLN2 (BioGRID) [PMID 35696571]; TP53 (IntAct) [PMID 22653443]; TPM4 (BioGRID) [PMID 35831314]; TRIM11 (IntAct/BioGRID) [PMID 28514442, 33961781]; TRIM16 (BioGRID) [PMID 35831314]; TRIM67 (BioGRID) [PMID 36215168]; TSKS (IntAct/BioGRID) [PMID 28514442]; TUFT1 (IntAct/BioGRID) [PMID 26186194, 28514442, 33961781]; TWIST1 (IntAct) [PMID 20195357]; UCHL5 (BioGRID) [PMID 35831314]; VCP (BioGRID) [PMID 23383273]; VIPR2 (IntAct/BioGRID) [PMID 28514442, 33961781]; VIRMA (BioGRID) [PMID 29395067, 29507755]; WASH3P (BioGRID) [PMID 33961781]; WASHC3 (IntAct/BioGRID) [PMID 28514442, 33961781]; WIPI2 (IntAct/BioGRID) [PMID 26186194, 28514442]; ZRANB1 (BioGRID) [PMID 35944360].